Organism: Homo sapiens
Source: Enrichr library Rummagene signatures
Set type: gene sets mined from supplementary tables of open-access papers
Resource: https://rummagene.com/

Labelled up (1553):
ABAT, ABCA6, ABCC12, ABCC5, ABHD2, ABHD6, ABRACL, ACAA2, ACADM, ACAT2, ACOT11, ACOT13, ACOT7, ACOX3, ACP6, ACSL5, ACTA2, ACTG1, ACTL6A, ACYP1, ADAM22, ADAMDEC1, ADD2, ADGRE2, ADGRE5,
ADGRF1, ADGRG5, ADSL, AGA, AGAP2, AGFG2, AGO3, AGPAT3, AGPS, AGXT, AHCY, AHRR, AICDA, AIF1, AIFM1, AIFM2, AIM2, AK2, AK4, AK4P3, AKAP12, AKIP1, AKR1A1, AKR1B1, AKR7A2,
AKR7A3, AKR7L, ALAD, ALDH18A1, ALDH1L2, ALDH5A1, ALDH6A1, ALDH7A1, ALDOA, ALDOC, ALG10, ALG10B, ALG8, ALOX5AP, AMOTL1, AMOTL2, ANAPC11, ANAPC16, ANKLE1, ANLN, ANXA2, ANXA2P2, ANXA3, ANXA4, ANXA5,
ANXA6, AP1S1, AP2B1, AP3B2, APC, APCDD1, APOBEC3B, APOBEC3D, APOBEC3F, APOBEC3G, APOBEC3H, APOC1, APOL1, APOL2, APOLD1, ARF3, ARHGAP11A, ARHGAP18, ARHGAP19, ARHGAP22, ARHGAP31, ARHGAP42, ARHGEF12, ARHGEF39, ARHGEF6,
ARL10, ARL11, ARL6, ARL6IP6, ARMC10, ARMC9, ARMCX2, ARNT, ARPC1B, ARPC4, ARPC5, ARPP21, ARV1, ASAH2, ASB13, ASF1B, ASPM, ASTN2, ATG10, ATIC, ATOX1, ATP11C, ATP4B, ATP5PD, ATP6V1C1,
ATPAF1, ATPSCKMT, ATRN, ATXN10, AUNIP, AURKA, AURKB, B3GALNT1, B3GALNT2, B3GALT2, BARD1, BATF, BATF3, BBS10, BBS7, BCAT1, BCAT2, BCCIP, BCKDHB, BET1, BFSP2, BHLHE41, BICD2, BID, BIK,
BIRC5, BLM, BLNK, BLVRB, BMAL2, BMP2K, BOLA3, BOP1, BORCS8, BPNT1, BRCA1, BRCC3, BRI3BP, BRIP1, BUB1, BUB1B, BZW2, C1GALT1C1, CACYBP, CADM2, CALML4, CAMK1, CAMKMT, CAMSAP1, CAMSAP2,
CAMSAP3, CAP1, CARD6, CARHSP1, CASKIN2, CASP1, CASP2, CASP6, CASQ1, CAT, CBR1, CBR4, CBX2, CCDC125, CCDC15, CCDC150, CCDC163, CCDC171, CCDC18, CCDC181, CCDC34, CCDC88A, CCL22, CCL4, CCL4L1,
CCL4L2, CCN4, CCNA2, CCNB1, CCNB2, CCND2, CCNE2, CCNF, CCT5, CCT6A, CCT7, CD180, CD226, CD24, CD274, CD36, CD96, CDC20, CDC25A, CDC25C, CDC45, CDC6, CDC7, CDCA2, CDCA3,
CDCA5, CDCA7, CDCA8, CDH1, CDK1, CDK2AP2, CDK4, CDK5, CDKL1, CDKN2C, CDKN3, CDT1, CEACAM1, CEACAM21, CEACAM5, CEACAM6, CEACAM7, CENPA, CENPE, CENPF, CENPI, CENPK, CENPM, CENPN, CENPO,
CENPU, CENPW, CEP128, CEP162, CEP19, CEP250, CEP41, CEP43, CEP44, CEP55, CEP57L1, CEP85, CEP89, CETN3, CFAP54, CHAC2, CHAF1A, CHAF1B, CHCHD3, CHEK1, CHEK2, CHL1, CHM, CIBAR1, CIP2A,
CISD1, CIT, CKAP2L, CKLF, CKS1B, CLCC1, CLDN23, CLGN, CLHC1, CLIC5, CLIP4, CLNS1A, CLPB, CLSPN, CMC1, CMSS1, CNPY2, CNTLN, COL15A1, COL27A1, COL8A2, COMMD4, COMT, COQ3, CORO1A,
COX11, COX15, CPAP, CPED1, CPNE2, CPOX, CR2, CRIPT, CRLS1, CRYGS, CRYZ, CSE1L, CSTB, CSTF2, CTNNA1, CTNNAL1, CTNS, CTSH, CWC27, CXCL13, CYBC1, CYBRD1, CYFIP1, CYP1B1, CYSLTR1,
DAAM1, DARS2, DBN1, DCAF12, DCAF17, DCAF7, DCBLD2, DCLRE1B, DCLRE1C, DCPH1, DDB2, DDIAS, DECR1, DENND2D, DENND4C, DEPDC1, DEPDC1B, DERA, DGKG, DHCR24, DHCR7, DHDDS, DHFR, DHFR2, DHPS,
DHRS9, DHRSX, DHX34, DHX8, DIAPH3, DIXDC1, DLGAP5, DLX6, DMAC1, DMC1, DMD, DMKN, DNAJB6, DNASE1, DNASE2B, DNMT1, DNPH1, DOK3, DOK4, DOK6, DONSON, DPAGT1, DPCD, DPP3, DPYSL2,
DRC4, DRC9, DSCC1, DTD2, DTL, DTX3L, DTYMK, DUT, DYNC2LI1, DYNLL1, DYRK3, E2F1, E2F2, E2F7, E2F8, EAF2, EBF2, EBI3, EBNA1BP2, EBP, ECH1, ECHDC1, ECHS1, ECT2, EEA1,
EEF1AKMT1, EFCAB11, EHD3, EHHADH, EIF1AX, EIF1AY, EIF5B, ELAVL1, ELOVL6, ELP3, ELP4, ELP6, EMCN, ENG, ENPP2, ENPP5, ENTPD1, EPB41L4A, EPDR1, EPRS1, EPS8L2, ERCC6L, ERCC8, ERI1, ERI2,
ERO1A, ESCO2, ESPL1, ESR2, ESYT1, ETFA, ETNK2, EVI2A, EXO1, EXOSC1, EXOSC2, EXOSC3, FABP3, FABP5, FABP5P3, FADS1, FADS2, FAH, FAM111A, FAM13C, FAM161A, FAM181B, FAM216A, FANCA, FANCB,
FANCI, FANK1, FASTKD1, FASTKD2, FBN1, FBN2, FBXL13, FBXL18, FBXL4, FBXO22, FBXO31, FBXO43, FBXO6, FBXW2, FCGR2A, FCGR2B, FCGR2C, FCHSD2, FCRLA, FCRLB, FDPS, FEN1, FERMT3, FES, FGD2,
FGL2, FH, FHOD1, FIBP, FIG4, FILIP1L, FKBP15, FKBP1A, FKBP1B, FKBP1C, FKBP3, FKBP8, FKBP9, FKTN, FLT1, FNBP1L, FOXM1, FPGT, FSCN3, FSD1L, FUT7, FZD2, G0S2, G3BP1, GALE,
GALNT14, GAMT, GAPDH, GAPT, GART, GAS1, GAS2L3, GAS6, GATB, GATM, GBE1, GBGT1, GBP1, GBP2, GBP3, GCAT, GCDH, GCLM, GCSAM, GDI2, GEMIN6, GGCT, GGH, GID4, GIN1,
GINS1, GINS2, GINS3, GINS4, GIPC2, GJC1, GLCCI1, GLDC, GLE1, GLMP, GLRX, GLS, GM2A, GMNN, GNAI1, GNG11, GNGT2, GNPDA1, GOLPH3L, GON7, GPALPP1, GPAT2, GPD2, GPER1, GPR180,
GPR19, GPR82, GPRIN3, GPSM2, GPT2, GPX1, GRIN2B, GRM8, GSS, GSTCD, GSTM3, GSTM4, GSTP1, GSTZ1, GTF2H1, GTPBP10, GTPBP8, GTSE1, GTSF1, GTSF1L, GUCY1B1, GZMB, GZMH, H1-1, H1-5,
H2AC4, H2AC7, H2AC8, H2AX, H2AZ2, H2BC5, H3C13, H3C14, H3C15, H3C2, H4C1, H4C11, H4C12, H4C13, H4C14, H4C15, H4C16, H4C2, H4C3, H4C4, H4C5, H4C6, H4C8, H4C9, HADH,
HASPIN, HAUS1, HAUS4, HCFC1R1, HDAC1, HDAC8, HDDC2, HDDC3, HDHD2, HEATR5A, HECW2, HELLS, HEMK1, HERC4, HES2, HIBADH, HIBCH, HIKESHI, HINT2, HIRIP3, HJURP, HK2, HLCS, HLTF, HMGB2,
HMGCR, HMGN5, HMMR, HOPX, HOXA1, HOXB7, HPF1, HPGD, HPSE, HS2ST1, HSD17B6, HSD17B8, HSDL2, HSPA4L, HSPA8, HTATIP2, HTR3A, HYCC1, IARS1, ICMT, IDH1, IFI30, IFI35, IFNAR1, IFT122,
IFT140, IFT80, IGIP, IL2RA, IL4I1, IL6R, IMMT, IMPA2, IMPDH2, INCENP, INPP5B, INSR, INTS3, INTS7, IPO5, IQCH, ISL2, ITGB1BP1, ITGB2, ITGB3, ITGB3BP, JAKMIP2, JAM2, JMJD4, JPT1,
JRK, KANSL1, KATNAL1, KATNAL2, KAZN, KCNAB1, KCNC1, KCND3, KCNE5, KCNS3, KCTD12, KEAP1, KHDC1, KHDC1L, KHK, KHSRP, KIAA0319L, KIAA0930, KIF11, KIF14, KIF15, KIF18B, KIF20A, KIF23, KIF24,
KIF26A, KIF2C, KIF4A, KIF4B, KIF5A, KIFC1, KLB, KLHDC1, KLHDC9, KLHL22, KLHL23, KLHL34, KMO, KNL1, KNOP1, KNSTRN, KNTC1, KYAT1, LACTB2, LAMA5, LAMP5, LAMTOR2, LANCL1, LAPTM4B, LARP1B,
LARP4, LCP1, LDAH, LDHA, LDLR, LGALS3, LILRA1, LILRA2, LILRA3, LILRA4, LILRA6, LILRB1, LILRB2, LILRB5, LIMA1, LIPA, LMNB1, LMO2, LNPK, LOXL3, LPAR5, LPXN, LRCH3, LRP6, LRP8,
LRRC1, LRRC34, LRRC40, LRTOMT, LSM11, LSM14B, LSM4, LXN, LY96, LYAR, LYRM7, LZIC, M1AP, M6PR, MAD2L1, MALSU1, MAP2K6, MAP3K20, MAP7, MAP7D2, MAPK11, MAPKAP1, MARCKSL1, MAST2, MAST4,
MAT2A, MATCAP1, MBOAT2, MBOAT7, MCM10, MCM2, MCM3, MCM4, MCM5, MCM6, MCM8, MCTS1, MCUR1, ME2, MEA1, MEAK7, MECR, MED11, MED18, MEF2C, MELK, MELTF, METTL13, METTL15, METTL15P1,
MEX3D, MFAP5, MGAT3, MGST3, MID1, MIF, MINPP1, MKI67, MKKS, MLX, MLYCD, MMAB, MND1, MNDA, MOB1A, MOSPD2, MPG, MPHOSPH6, MPHOSPH9, MPI, MPND, MPPED2, MPV17, MPZL1, MRE11,
MRPL35, MRPL51, MRPL52, MRPS11, MRPS14, MRPS16, MRPS33, MRTFA, MS4A4A, MS4A4E, MS4A7, MSANTD3-TMEFF1, MSH2, MSH3, MSR1, MSRB1, MSRB2, MSRB3, MTCH2, MTFR2, MTHFD1, MTHFD2, MTHFR, MYB, MYBL2,
MYCBP, MYH10, MYL6B, MYL9, MYO1B, MYOZ2, NAA38, NABP1, NABP2, NADK, NAGA, NAGS, NAPEPLD, NAPRT, NAV2, NBEAL1, NCAPD2, NCAPD3, NCAPG, NCAPG2, NCAPH, NCEH1, NDC80, NDFIP2, NDN,
NDUFA11, NDUFA12, NDUFA2, NDUFAF2, NDUFAF3, NDUFAF7, NDUFB2, NDUFB5, NDUFB7, NDUFC1, NEDD4L, NEDD8, NEIL3, NEK2, NEMP1, NEO1, NF1, NFATC2IP, NFE2L3, NHLRC2, NHLRC3, NHP2, NIBAN2, NIPSNAP3A, NIPSNAP3B,
NLGN1, NLGN4X, NLGN4Y, NLN, NMBR, NME1, NME7, NMRK1, NOL3, NOS1, NPL, NPM3, NPR2, NQO1, NQO2, NR1H3, NR2F6, NREP, NRGN, NRXN1, NSD2, NSMCE1, NT5DC1, NT5DC2, NT5M,
NTHL1, NTN4, NUDCD1, NUDT1, NUDT12, NUDT14, NUDT22, NUDT5, NUDT6, NUDT7, NUF2, NUP37, NUP43, NUSAP1, OAS1, OAS2, OAS3, OAZ1, ODF2, OGDH, OIP5, OMA1, ORC1, ORC2, ORC6,
OSBPL1A, OSGEPL1, OSTF1, OTUD7B, OXR1, P3H4, P4HA2, PAGR1, PAICS, PAK2, PALLD, PAM, PANK1, PAQR4, PAQR8, PARP1, PARP9, PARPBP, PARS2, PAX5, PBK, PCBD1, PCBD2, PCCA, PCCB,
PCDHGB7, PCLAF, PCNA, PCSK6, PCTP, PCYT2, PDAP1, PDCD6, PDCL, PDE4DIP, PDE6B, PDE6D, PDGFA, PDIA4, PDLIM5, PDLIM7, PDSS2, PDZD11, PDZRN3, PECR, PEX11A, PEX13, PEX3, PEX6, PFKFB1,
PFKFB3, PFKFB4, PFKM, PFN1, PGAM1, PGAM4, PGAM5, PGM2, PGP, PGPEP1, PHB1, PHF14, PHF19, PHGDH, PHKB, PHPT1, PHTF1, PIF1, PIGF, PIGK, PIGM, PIGN, PIMREG, PIN4, PIR,
PKD2, PKIA, PKM, PKN3, PLA2G12A, PLAUR, PLCE1, PLEKHA8, PLEKHA8P1, PLGRKT, PLK4, PLPBP, PLS1, PLSCR1, PLSCR3, PLXNB2, PML, PNKD, PNP, PNPLA3, PNPO, POC1A, POLA1, POLA2, POLD2,
POLD3, POLE2, POLQ, POLR1E, POLR1G, POLR2E, POLR2L, POLR3G, POLR3K, POP1, POP5, POT1, PPA2, PPAT, PPCDC, PPFIA3, PPFIBP1, PPHLN1, PPIL1, PPP1CA, PPP1R10, PPP2R1B, PPT1, PRADC1, PRC1,
PRDX1, PRDX2, PRDX3, PRDX6, PRELID3A, PREPL, PRIM1, PRIM2, PRIMPOL, PRKACB, PRKAR1B, PRMT2, PRMT7, PROCR, PRPS2, PRPSAP1, PRR11, PRXL2A, PSAT1, PSG1, PSG3, PSG4, PSG6, PSG7, PSG8,
PSG9, PSMA8, PSMB3, PSMB9, PSMG1, PSPH, PSRC1, PTCD2, PTER, PTGR1, PTPDC1, PTPN18, PTPN9, PTPRB, PTPRF, PTPRK, PTTG1, PTTG2, PTTG3P, PUDP, PUS10, PUS7, PUS7L, PXDN, PXMP2,
PYCR3, PYHIN1, QTGAL, RAB13, RAB15, RAB23, RAB27A, RAB33A, RAC2, RACGAP1, RAD50, RAD51, RAD51AP1, RAD51C, RAD52, RAD54B, RAD54L, RAD9B, RAP1GDS1, RASGRF1, RB1, RBL1, RBM14, RBM14-RBM4, RBX1,
RDH10, RDM1, RECQL4, REEP6, RER1, RFC2, RFC3, RFC4, RFC5, RFESD, RFLNB, RFX2, RGL1, RGS10, RGS12, RHBDL3, RIBC2, RIDA, RIMS3, RLN1, RLN2, RMI1, RMI2, RMND1, RNASE4,
RNASEH2A, RNASEH2C, RNASEL, RNF170, ROBO3, RPA1, RPA3, RPE, RPEL1, RPGRIP1L, RPP25, RPRD1A, RPS27L, RPUSD3, RRM1, RRM2, RSRC1, RTEL1, RTKN2, RTN4IP1, RUNX2, RUVBL1, RUVBL2, RWDD2B, S100A11,
SAC3D1, SACS, SAE1, SAMD14, SAMD4A, SAMD9L, SAMHD1, SANBR, SCCPDH, SCD, SCFD2, SCIN, SCLT1, SCN7A, SDCCAG8, SEC16B, SELENOH, SELL, SENP8, SERP2, SERPINF2, SERPINI1, SETDB2, SFXN4, SFXN5,
SGCB, SGK1, SGO2, SH3BGR, SHCBP1, SHLD1, SHMT1, SHQ1, SIGMAR1, SIRPA, SIRT4, SIRT5, SKA1, SKA2, SKA3, SKAP2, SKIC8, SLAMF1, SLAMF6, SLAMF7, SLC12A3, SLC12A8, SLC16A10, SLC16A14, SLC17A9,
SLC19A1, SLC25A11, SLC25A12, SLC25A15, SLC25A17, SLC25A19, SLC25A20, SLC25A40, SLC25A43, SLC26A7, SLC2A13, SLC31A1, SLC35B3, SLC35G1, SLC37A4, SLC38A12, SLC38A9, SLC39A14, SLC39A4, SLC39A9, SLC43A3, SLC44A1, SLC4A2, SLC7A11, SLF2,
SLFN11, SLFN13, SLX4IP, SLX9, SMAD2, SMAD6, SMAD9, SMARCA1, SMARCAL1, SMC1A, SMC2, SMCO4, SMG9, SMIM14, SMTN, SNAPC3, SNCA, SNRNP25, SNTB1, SNTB2, SORBS2, SOX2, SOX30, SOX6, SPA17,
SPAG5, SPARC, SPAST, SPATA6, SPATS2L, SPC24, SPC25, SPDL1, SPIDR, SPINT1, SPRED1, SRBD1, SRCAP, SRD5A1, SRR, SS18L1, SSRP1, SSX2IP, ST3GAL6, STAMBP, STAMBPL1, STAT1, STAU2, STIL, STK3,
STK33, STMN1, STOML1, STX7, STXBP4, STYXL1, SUGT1, SUV39H2, SV2B, SYK, SYNJ2, SYT12, TAF1B, TAF9B, TAFA5, TALDO1, TANC1, TBC1D19, TBC1D24, TBC1D31, TBC1D8B, TBCE, TBCK, TBL1X, TBL1Y,
TCAIM, TCEAL9, TCF19, TCF4, TCHP, TCL1A, TDRKH, TEDC2, TESPA1, TEX9, TFB1M, TFDP1, TFDP3, TGFB1I1, THAP2, THEM4, THEM5, THEM6, THG1L, THNSL1, THOC2, THSD7A, THYN1, TICRR, TIMELESS,
TIMM13, TIMM8B, TIMMDC1, TIPE2, TK1, TM6SF1, TM7SF3, TMA16, TMCO6, TMEFF1, TMEM106C, TMEM107, TMEM126B, TMEM14A, TMEM14B, TMEM14C, TMEM14DP, TMEM14EP, TMEM161A, TMEM163, TMEM177, TMEM182, TMEM201, TMEM218, TMEM230,
TMEM53, TMEM97, TMLHE, TMSB15A, TMTC2, TNFRSF17, TNFSF10, TNFSF13B, TNPO1, TOMM5, TOMT, TONSL, TOP2A, TOR1AIP2, TOX, TOX3, TPGS2, TPI1, TPM4, TPMT, TPRG1, TPX2, TRAIP, TRIM27, TRIM36,
TRIM6, TRIM69, TRIOBP, TRIP13, TRIQK, TRMT10A, TRMT1L, TRMT2A, TRMT5, TRO, TROAP, TRPA1, TRPC4, TSHR, TSHZ2, TSPAN10, TSPAN4, TST, TTC16, TTC22, TTC39A, TTC39C, TTC9C, TTF2, TTK,
TTLL12, TTLL4, TTN, TUBB, TUBG1, TXN, TYMS, UBASH3B, UBE2C, UBE2T, UBFD1, UBR2, UCHL1, UGDH, UHRF1, UNC13D, UNC5C, UNG, UQCC1, UQCC2, UQCRC1, UQCRQ, USO1, USP25, VANGL1,
VDAC3, VDR, VEGFA, VGLL3, VKORC1L1, VMP1, VPS35, VPS41, VPS45, VPS50, VRK2, VSIG10, VWA5A, VWDE, WBP1L, WBP2NL, WDHD1, WDR1, WDR12, WDR18, WDR3, WDR4, WDR54, WDR59, WDR62,
WDR76, WDR77, WFDC2, WLS, XRCC4, XYLB, YIPF2, ZAN, ZC2HC1A, ZC2HC1C, ZC3H12C, ZC3HAV1L, ZCWPW2, ZDHHC11, ZDHHC11B, ZDHHC16, ZFP41, ZFP69, ZFTRAF1, ZFYVE21, ZGRF1, ZKSCAN3, ZKSCAN4, ZMYM6, ZMYND8,
ZNF117, ZNF160, ZNF248, ZNF287, ZNF347, ZNF367, ZNF382, ZNF397, ZNF471, ZNF490, ZNF595, ZNF605, ZNF609, ZNF665, ZNF691, ZNF708, ZNF716, ZNF718, ZNF726, ZNF728, ZNF732, ZNF771, ZNF780A, ZNF880, ZNF90,
ZNRF1, ZSCAN30, ZWINT

Set: PMC4675970-srep17957-s4.xls-Sheet1-FCD3 Up
Study: PMC4675970
